# GOCC_HAPTOGLOBIN_HEMOGLOBIN_COMPLEX

Organism: Mus musculus
Source: MSigDB 2026.2.Mm, GO cellular component

haptoglobin-hemoglobin complex

Members (7):
- Hbb-bs (hemoglobin, beta adult s chain)
- Hba-x (hemoglobin X, alpha-like embryonic chain in Hba complex)
- Hbb-bh1 (hemoglobin Z, beta-like embryonic chain)
- Hp (haptoglobin)
- Hba-a1 (hemoglobin alpha, adult chain 1)
- Hbb-y (hemoglobin Y, beta-like embryonic chain)
- Hbb-bh2 (hemoglobin beta, bh2)

Exact source: GO:0031838
